# TG(14:0/20:3n6/18:2(9Z,12Z))

Organism: Homo sapiens
Source: Harmonizome dataset HMDB Metabolites of Enzymes
Set type: metabolite
Association: protein-metabolite associations by manual literature curation
Measurement: association by literature curation

Genes (34):
LIPA, CPT2, LIPC, CES1, MGLL, PNLIP, MTTP, CETP, APOE, LIPF, APOB, LIPG, CPT1B, PNLIPRP2, CEL, PLB1, MOGAT1, CD36, CPT1A, PNPLA3, APOA4, P4HB, MOGAT3, LIPE, PNLIPRP1,
DGAT2, LPL, SLC27A1, DGAT1, APOA5, PNPLA4, APOA1, MOGAT2, APOC3

Link: http://www.hmdb.ca/metabolites/HMDB42616
